L3 vertebral cartilage condensation
Mus musculus, Alliance of Genome Resources curated wild-type expression

Identifier: EMAPA:19383
Parent terms: is a lumbar vertebral cartilage condensation
Aspect: anatomical structure

Genes expressed here (7):
- Cdh2 (cadherin 2): (TS23, RNA in situ) PMID:21267068
- Pax1 (paired box 1): (TS20, RNA in situ) PMID:8625838
- Hoxc9 (homeobox C9): (TS20, RNA in situ) PMID:9242489
- Hoxc10 (homeobox C10): (TS20, RNA in situ) PMID:9242489
- Hoxd8 (homeobox D8): (TS20, RNA in situ) PMID:1982431
- Hoxc5 (homeobox C5): (TS20, RNA in situ) PMID:1976088
- Hoxa5 (homeobox A5): (TS20, RNA in situ) PMID:9603431; (TS20, RNA in situ) PMID:1976088
